GO term: beta-catenin destruction complex
Species: Gallus gallus
Database: Gene Ontology annotations
Description: A cytoplasmic protein complex containing glycogen synthase kinase-3-beta (GSK-3-beta), the adenomatous polyposis coli protein (APC), and the scaffolding protein axin, among others; phosphorylates beta-catenin, targets it for degradation by the proteasome.
Identifier: GO:0030877
Synonyms: APC-Axin-1-beta-catenin complex; Axin-APC-beta-catenin-GSK3B complex; BDC; beta-catenin degradation complex
Parent terms: is a intracellular protein-containing complex; is a catalytic complex
Aspect: cellular component
Evidence codes: IBA biological aspect of ancestor; IEA electronic annotation

Genes annotated directly (8):
- DACT1 (dishevelled binding antagonist of beta catenin 1): colocalizes with, IEA
- AXIN2 (axin 2): part of, IBA
- AXIN1 (axin 1): part of, IBA; IEA
- SIAH1 (siah E3 ubiquitin protein ligase 1): part of, IEA
- CTNNB1 (catenin beta 1): part of, IEA
- CACYBP (calcyclin binding protein): part of, IEA
- APC2 (APC2, WNT signaling pathway regulator): part of, IBA
- APC (APC, WNT signaling pathway regulator): part of, IBA; IEA
